PD170027
Homo sapiens, Probes & Drugs

Targets (4):
- EGFR (epidermal growth factor receptor): cellular pActivity 6.86
- BTK (Bruton tyrosine kinase): cellular pActivity 7.46
- JAK3 (Janus kinase 3): cellular pActivity 7.96
- ITK (IL2 inducible T cell kinase): covalent; biochemical pActivity 8.24; cellular pActivity 8.24
